Organism: Homo sapiens
Source: miEAA, miRPathDB GO Biological process mature

microRNAs (5):
hsa-miR-146a-5p, hsa-miR-146b-5p, hsa-miR-26a-5p, hsa-miR-424-3p, hsa-miR-548ad-3p

microRNA set: glycosylation
